# map kinase tyrosine/serine/threonine phosphatase activity

Organism: Homo sapiens
Source: Harmonizome dataset GO Molecular Function Annotations
Set type: molecular function
Association: gene-molecular function associations from curated gene annotations
Measurement: association by literature curation

Catalysis of the reaction: MAP kinase serine/threonine/tyrosine phosphate + H2O = MAP kinase serine/threonine/tyrosine + phosphate. (Gene Ontology, GO_0017017)

Genes (13):
- DUSP7 (dual specificity phosphatase 7)
- DUSP18 (dual specificity phosphatase 18)
- DUSP5 (dual specificity phosphatase 5)
- DUSP10 (dual specificity phosphatase 10)
- DUSP16 (dual specificity phosphatase 16)
- DUSP14 (dual specificity phosphatase 14)
- DUSP6 (dual specificity phosphatase 6)
- DUSP2 (dual specificity phosphatase 2)
- DUSP4 (dual specificity phosphatase 4)
- DUSP8 (dual specificity phosphatase 8)
- DUSP21 (dual specificity phosphatase 21)
- DUSP9 (dual specificity phosphatase 9)
- DUSP1 (dual specificity phosphatase 1)

Link: http://amigo.geneontology.org/amigo/term/GO:0017017
